# PIP3 activates AKT signaling

Organism: Homo sapiens
Source: miEAA, miRPathDB Reactome mature

microRNAs (129):
- hsa-miR-301b-3p
- hsa-miR-6503-5p
- hsa-miR-423-3p
- hsa-miR-301a-3p
- hsa-miR-148a-3p
- hsa-miR-221-3p
- hsa-miR-550a-3p
- hsa-miR-125b-5p
- hsa-miR-5003-5p
- hsa-miR-195-5p
- hsa-miR-4504
- hsa-miR-378a-3p
- hsa-miR-433-3p
- hsa-miR-483-3p
- hsa-miR-218-1-3p
- hsa-miR-454-3p
- hsa-miR-101-5p
- hsa-miR-628-3p
- hsa-miR-22-3p
- hsa-miR-155-5p
- hsa-miR-135a-5p
- hsa-miR-106a-5p
- hsa-miR-200c-5p
- hsa-miR-126-3p
- hsa-miR-212-3p
- hsa-miR-582-5p
- hsa-miR-101-3p
- hsa-miR-365a-3p
- hsa-miR-708-5p
- hsa-miR-331-3p
- hsa-miR-9-3p
- hsa-miR-34c-3p
- hsa-miR-3666
- hsa-miR-3668
- hsa-miR-206
- hsa-miR-652-3p
- hsa-miR-17-5p
- hsa-miR-200c-3p
- hsa-miR-30c-5p
- hsa-miR-181a-5p
- hsa-miR-584-5p
- hsa-miR-671-5p
- hsa-miR-4643
- hsa-miR-505-5p
- hsa-miR-6069
- hsa-miR-130b-3p
- hsa-miR-6828-3p
- hsa-miR-424-5p
- hsa-miR-105-5p
- hsa-miR-186-5p
- hsa-miR-138-5p
- hsa-miR-4659b-3p
- hsa-miR-4295
- hsa-miR-152-3p
- hsa-miR-30d-5p
- hsa-miR-30a-5p
- hsa-miR-145-5p
- hsa-miR-200a-3p
- hsa-miR-425-5p
- hsa-miR-26a-5p
- hsa-miR-4527
- hsa-miR-20a-5p
- hsa-miR-376c-3p
- hsa-miR-4659a-3p
- hsa-miR-139-5p
- hsa-miR-200b-3p
- hsa-miR-125a-5p
- hsa-miR-574-3p
- hsa-miR-29a-3p
- hsa-miR-503-5p
- hsa-miR-146a-5p
- hsa-miR-222-3p
- hsa-miR-6716-5p
- hsa-miR-1-5p
- hsa-miR-224-5p
- hsa-miR-20b-5p
- hsa-miR-193a-5p
- hsa-miR-31-3p
- hsa-miR-6730-5p
- hsa-miR-182-5p
- hsa-miR-3654
- hsa-miR-421
- hsa-miR-203a-3p
- hsa-miR-30e-5p
- hsa-miR-19a-3p
- hsa-miR-3977
- hsa-miR-29c-3p
- hsa-miR-324-5p
- hsa-miR-583
- hsa-miR-194-5p
- hsa-miR-744-5p
- hsa-miR-1276
- hsa-miR-19b-3p
- hsa-miR-99a-5p
- hsa-miR-155-3p
- hsa-miR-6074
- hsa-miR-214-3p
- hsa-miR-494-3p
- hsa-miR-7109-3p
- hsa-miR-302b-3p
- hsa-miR-146b-5p
- hsa-miR-16-5p
- hsa-miR-92a-3p
- hsa-miR-651-3p
- hsa-miR-143-3p
- hsa-miR-15a-5p
- hsa-miR-646
- hsa-miR-199a-5p
- hsa-miR-615-3p
- hsa-miR-27a-3p
- hsa-miR-429
- hsa-miR-30b-5p
- hsa-miR-185-5p
- hsa-miR-34a-5p
- hsa-miR-93-5p
- hsa-miR-132-3p
- hsa-miR-346
- hsa-miR-10b-5p
- hsa-miR-519d-3p
- hsa-miR-15b-5p
- hsa-miR-6826-5p
- hsa-miR-106b-5p
- hsa-miR-484
- hsa-miR-130a-3p
- hsa-miR-576-5p
- hsa-miR-184
- hsa-miR-140-5p
- hsa-miR-29b-3p
- hsa-miR-21-5p
